# protein targeting to vacuole involved in autophagy

Organism: Saccharomyces cerevisiae S288C
Source: Gene Ontology annotations
Aspect: biological process
Evidence codes: IGI genetic interaction; IMP mutant phenotype

The process of directing proteins towards the vacuole using signals contained within the protein, occurring as part of autophagy, the process in which cells digest parts of their own cytoplasm.

Genes annotated directly (4):
- ATG13 (serine/threonine protein kinase regulatory subunit ATG13): involved in, IMP (part of cytoplasm to vacuole targeting by the Cvt pathway; has input ATG1) PMID:27768871
- ATG18 (phosphoinositide binding protein ATG18): acts upstream of or within, IMP PMID:40956874
- ATG34 (Atg34p): involved in, IGI with ATG19 (has input AMS1) PMID:20639194
- ATG8 (ubiquitin-like protein ATG8): involved in, IMP PMID:22885598

Identifier: GO:0071211
Parent terms: is a protein targeting to vacuole; part of autophagy
